# P2.aaa

Organism: Caenorhabditis elegans
Source: WormBase anatomy annotations

post-embryonic cell of pedigree P2.aaa

Genes expressed here (1):
- pag-3 (Zinc finger protein GFI1 homolog pag-3): WBPaper00002800; WBPaper00005229

Identifier: WBbt:0007237
Parent terms: is a post-embryonic cell
